Gene class: Brain expression cluster 28: Oligodendrocytes - Mixed function
Species: Homo sapiens
Database: Human Protein Atlas

Genes (601):
AHSA1, RCOR3, THAP5, MARS2, TMEM258, ATIC, TDRD3, BBIP1, YOD1, CAPN3, FXR1, KEAP1, CRYAB, ABHD16A, SAP30, DCUN1D1, NSMCE2, STK39, HACD2, STEAP1B, SRFBP1, TMEM87A, RETREG1, WDR53, CSE1L,
IGBP1, MRPS31, SWT1, SLC7A6OS, KIFBP, DIS3L, CWC15, RAB9A, CLN6, ENSG00000284057, FAHD2B, CEP85, FSIP2, SNRNP40, PPIE, POGLUT1, DDI2, SLCO1B1, SVIP, BOLA2, RBM5, MRPL24, CHTOP, RNF114, HHATL,
CLASP2, SLC10A7, TSLIG2, ZNF460, AARD, MRPL19, RHOA, TRIM2, MBNL2, TATDN1, ALCAM, MS4A18, EPRS1, ZNF529, THAP9, COMMD3, CEP97, NKAP, SPINK14, ZNF160, WASHC5, ZCCHC4, DNAJC6, ABHD5, BROX,
ZNF225, APIP, CEP63, ZBTB1, LIPT1, CETN3, PSTK, ENSG00000267179, LRRC58, ARMC1, SH3BGR, MTMR2, HBS1L, KLHDC1, SCAMP3, FMC1-LUC7L2, RSKR, PRMT3, RECQL, CPB2, BRIX1, TWF1, RNF32, TMEM256, ENSG00000255639,
ATP8A1, RAB33A, DUSP22, MTDH, TLK2, BIRC6, URB2, MTRR, LOC128071544, SPART, METAP2, SLC10A2, TGOLN2, SLC38A2, GALC, SLC25A36, DBT, TMTC4, CLCN4, SSBP1, FN3KRP, SUOX, NUDCD2, NOL7, TMEM230,
TTC32, TRMT10A, CD55, EDIL3, PPWD1, SPANXC, EIF2S2, ZMYM5, GOLGA8N, CNPPD1, PCNA, AURKC, ENOPH1, TMA16, USP13, FPGT, PTBP2, PAK1IP1, MED30, DCTN4, FEZ1, METTL4, ENPP4, ERGIC2, ZW10,
GTPBP8, PIGU, PLA2G6, CENPQ, NR2C2AP, THAP2, FAM171A1, LIN54, XAB2, DMTF1, SGCB, CHKA, ENSG00000285218, ERI2, ART4, LRP2, ANAPC5, TAOK1, LRRFIP2, SGK3, TSEN54, YWHAE, PCCB, CDC42, ATP5ME,
FANCL, THAP6, TMEFF1, SAAL1, TAS2R20, SNF8, NDE1, ENOX1, DCK, DCTN6, FAM24B, SPAG9, TRIM13, SS18L2, POLR1F, ZNF507, PARP1, POLR2D, SLC38A9, FAM221A, KIAA0586, ZNF174, GART, EXD2, UBXN4,
RAB21, ZNF235, OSTF1, DST, MON2, PTRH2, RO60, CHORDC1, ZNF260, CMC2, POLR2I, UFL1, MLH3, SLC45A2, SBDS, LRIG2, C18orf54, SCNM1, SGO2, SLC11A2, PLCL1, VKORC1, IL6ST, EIF3J, PCGF6,
ELOVL5, VMA12, DSEL, NUDT12, FN3K, WHRN, PAIP2, MTMR6, SPOCK3, ZBTB26, KATNAL1, CDKN1B, LBR, REEP3, STPG2, ZNF302, WBP4, UBE2Z, CCDC112, ADCK1, ANLN, AAAS, PLS3, GPATCH11, GALNT6,
NELFCD, BTBD16, USP30, USP48, FBXL3, RNF141, PLA2G4C, AIMP2, SEL1L, HEATR1, NFU1, USP16, KIF2A, SEC62, GSPT1, COMMD2, MRPL43, OTUD6B, RNF5, USP38, POC5, PIN4, SLC45A3, POGLUT2, PJVK,
ZNF24, TAS2R31, HNRNPDL, TYW3, ENSG00000289694, MTIF3, MRPL18, LTN1, MSH6, RIOK3, SLC9B1, SCRG1, CCT6B, SLC12A2, SLC22A15, ZNF570, STXBP3, NCAM1, CLCA2, APPBP2, CLK1, YBEY, RIMOC1, PIGK, DNAJB4,
CHURC1, MAPRE2, TUBB4A, ACER3, FCF1, CYB5A, ABHD12, EVI2A, COPS2, SEPTIN2, GNAI1, STAU1, TSACC, TBC1D5, ZNF611, RPS21, TMEM135, SPAST, SCRN3, FBXO38, TECR, RICTOR, ELAPOR2, SFT2D1, PALS1,
LRRC8D, PPP1R36, PTP4A1, PSMD7, MAP4K5, GPBP1L1, TSEN15, NMRAL1, EMC2, ZNF146, SEC22C, POLR2C, HTATIP2, DENND10, ZNF451, ENSG00000287856, FAIM, MED14, FNIP1, SMC2, C9orf85, ADSS2, PA2G4, ARV1, ABHD6,
IST1, TSLIG3A, HIBCH, GOLGA5, CHD1L, SMU1, OSGEPL1, FECH, RABGGTB, PEX1, PTGES3, GCFC2, TATDN3, POLR2G, KAZN, HDAC2, SETD9, RBX1, IKZF5, ZNF18, PEX2, ATG12, SLC35B3, VPS72, ADO,
HMGXB4, TCP1, C4orf46, MTHFD2L, POLR2M, CDKL3, ENDOD1, GAREM1, ETFRF1, CPOX, DDIT3, MAP3K7, FAM177A1, HIKESHI, STRADB, GGPS1, SEC23B, LACTB2, MOSPD2, C2orf76, BCKDHA, YWHAQ, MRPS9, ZNF322, VCAN,
RAB14, ZNF485, DUT, NEMF, TRAPPC10, RAB7A, BANF1, STAMBP, VIPAS39, CPD, POLK, SDHAF1, HSP90AA1, C21orf91, PDE6D, CATSPERE, DHPS, VPS4B, ZMYM6, PSMD11, MARCHF1, PWP2, INIP, RAD9B, SCARF1,
OGFOD1, ZNF680, ANP32A, ARIH2, ZNF92, ITGA2, B3GAT2, STX7, SLC71A1, MRPL48, LLPH, STX8, USH1C, HCFC2, UNC5C, TMSB4Y, GATC, HERC4, SCHIP1, FMC1, AIP, NGDN, RAB30, RUFY3, TRAM1L1,
AMD1, KCNJ2, SLC25A13, TRPC4AP, DIPK2A, CBX3, TBC1D15, FKTN, MFF, PICK1, LNPK, TRIM24, SVBP, IGFL2, RAC1, IVNS1ABP, CFL2, FNTA, RNF170, EXOSC8, USP32, ING4, NOC3L, CYP7B1, C18orf32,
CEP44, PDE4B, TCEAL7, PEX5L, SEM1, ZNF708, KCTD7, BRAP, UTP11, RBM45, ATF4, OARD1, CLCN3, HOOK3, EIF2B1, ZNF565, TMEM50A, PET117, LZIC, RCL1, RAD21, PPP2R3C, BORCS5, FDX1, SDE2,
POC1B, MPC1, DDX39A, BTF3L4, ZZZ3, PAK2, RAP1A, MRPS22, PPP1R8, ALKBH2, ARL6IP5, GPN3, DPYSL2, UBE2G1, QRSL1, SMCO3, SNX9, LPXN, H2BC11, TRMT13, ZNF404, LANCL1, ATG3, DPF2, BNIP3L,
CRBN, EIF1AX, AIDA, ACYP2, NSL1, SRRM1, SORL1, EDF1, EIF2AK1, ENSG00000111780, PDCD10, KIAA1143, DUS4L, COA4, UBB, DYNC1I2, TBC1D32, DPY19L4, DCAF16, DIPK1A, GATM, RNF167, ZNF333, SELL, C11orf71,
COLGALT2, CLIP4, UBL3, LGI3, LRRC69, GNL3L, INTS7, HAUS2, C12orf76, DET1, PXK, AGFG1, TPTE, ZNF879, UXT, DAZAP2, KDSR, CINP, UBE2D1, MIGA1, ABCE1, TMEM41B, SERTAD4, ZNF555, MTIF2,
ERMARD, HEMK2, ARL6IP6, ZNF717, SCRN1, EIF1, MRFAP1L1, TCP11L2, RANBP1, RTF2, SLIRP, TCEAL8, RFC1, CPSF3, CPA4, HPF1, MAT2A, ZNF367, RTN4, ZNF286A, VCF2, FBXW11, FBXO7, CCNB1IP1, BPNT2,
SMARCA5
